ZNF367 (zinc finger protein 367)
Homo sapiens, ChEA3 tissue library, urinary

Content: genes co-expressed with the factor in samples of this tissue

Co-expressed genes (300):
RACGAP1 CEP55 TPX2 CENPA HJURP MELK CENPO CDCA5 KIF23 GTSE1 ARHGAP11A STIL SHCBP1 KIF20A GPRIN1 ANLN KIFC1 SACK1D CCNE2 E2F7 AURKA CDCA8 DDIAS KIF18A PLK4
DEK HROB DCLRE1B CKAP2L KIF2C E2F1 KIF24 KIF4A NCAPG2 MYBL2 NEIL3 CDCA2 SKA3 TAF5 DTL NDC80 NETO2 ZWINT ATAD2 CIP2A CLSPN NUP153 TCF19 NCAPG MASTL
ERCC6L KNSTRN LMNB2 MTFR2 ASF1B ORC1 CDCA3 RAET1K HASPIN CEP85 CDKN3 DSN1 CDCA4 RRM2 HMMR FOXM1 NUF2 WDR76 KIF11 CDK1 CCNF ECT2 ZNF887P CCNA2 PLK1
PBK TCOF1 RBL1 RAD51 MCM10 DEPDC1 GINS1 SMC2 SMC4 DIAPH3 NCAPD2 INCENP BORA USP1 ESPL1 LMNB1 DBF4 EIF4G1 POP1 KCNQ5 CENPI PSMC3IP PKMYT1 NCAPH MCM4
LRR1 FIGNL1 PRR11 SAPCD2 TRAIP UHRF1 CSE1L RAD54L CKAP2 RP11-381E24.1 MKI67 CDC6 DOLPP1 PCNA BUB1 TWNK AC004381.6 OTX1 NUSAP1 RANGAP1 FEN1 DDX39A TRAF2 RHOQP1 HNRNPF
KIF14 FANCG IRAK1 PLA2G12AP1 POC1A KIFBP TRIP13 CDC20 CDC45 SLBP RUMY3 FBXO5 KPNA2 NEMP1 TACC3 TOP2A RINT1 BIRC5 EXO1 C9orf40 CDKN2C C18orf54 DNAJC9 DDX21 PRC1
FBXO45 ZWILCH CCNB1 NOC2L IQGAP3 NANP NUP188 PPM1G NEK2 NPM1P9 TMEM201 GLE1 MYBL1 NUP62 RUMY2 MCIDAS LRRC59 RAD23B RUMY1 RCC1 AURKB CSTF2 ABCF2 BUB3 MACIR
NOLC1 PIGW MCMBP TTK RRM1 RFC5 UBE2C DNMT1 GTF3C4 HNRNPAB DSCC1 MAD2L1 TK1 FAF1 NDC1 CHAF1A MCM5 CCT5 LIN9 AUNIP CDC25C THOC3 SPDL1 RUMY4 NOP2
ATAD3A BYSL CENPQ UCK2 MCM7 TFDP1 KPNB1 TOPBP1 TIPIN SMIM13 TMPO PSRC1 RFC4 NSD2 CKAP5 MRGBP INTS7 STIP1 WDR62 ZBTB2 ACRV1 AC114776.1 E2F8 GPR180 VKORC1L1
ATP5MC1P4 RAD51AP1 EFTUD2 TEDC1 E2F2 SYCE2 KIF15 HAT1 ZNF473 TYMS RAB8A TUBA1B GRK6 RP11-564D11.3 UBE2T CTPS1 CNOT9 FAF2 CATSPERQ SMPD4 MAPRE1 HDGF TROAP PKN3 TUBB4B
MCM2 UBR7 CCNB2 MCM6 DPH2 ATP5MF-PTCD1 PSMB2 PGBD1 QSOX2 SGO2 PRPF4 RFC2 SENP3-EIF4A1 EME1 UBIAD1 ZNF239 GATAD2A EIF3B TAF5L JPT2 PSMD2 CDK5R1 TONSL TIMM8A PSMD3
TRIM36 PAQR4 ELAVL2 CAD TIMELESS GTPBP4 YBX1 HSPA8 NCAPD3 SLC7A1 KMT5A NUP50 DDX31 ETF1 TICRR THOP1 PIP5K1A RHEBL1 DHX37 SLC35G1 C4orf46 POLA2 LINC02693 POLR3A SUPT16H
